response to biotin
Homo sapiens, Gene Ontology annotations

Any process that results in a change in state or activity of a cell or an organism (in terms of movement, secretion, enzyme production, gene expression, etc.) as a result of a biotin stimulus.

Identifier: GO:0070781
Synonyms: response to Bios IIB; response to coenzyme R; response to vitamin B7; response to vitamin H
Parent terms: is a response to vitamin; is a response to nitrogen compound; is a response to oxygen-containing compound
Aspect: biological process
Evidence codes: IDA direct assay; IEA electronic annotation

Genes annotated directly (2):
- HLCS (holocarboxylase synthetase): involved in, IDA PMID:17904341; IEA
- OTC (ornithine transcarbamylase): involved in, IEA
